Organism: Homo sapiens
Source: TFLink, small- and large-scale evidence (part 5 of 5)

Targets, continued:
SPNS2, SPNS3, SPOCD1, SPOCK1, SPON2, SPOP, SPOPL, SPOUT1, SPP1, SPP2, SPPL2A, SPPL2B, SPPL3, SPR, SPRED1, SPRED2, SPRED3, SPRING, SPRN, SPRR1A, SPRR1B, SPRR2A, SPRR2B, SPRR2D, SPRR3,
SPRR4, SPRR5, SPRTN, SPRY1, SPRY2, SPRY4, SPRYD3, SPRYD4, SPRYD7, SPSB1, SPSB2, SPSB3, SPSB4, SPTA1, SPTAN1, SPTBN1, SPTBN2, SPTBN4, SPTBN5, SPTLC1, SPTLC2, SPTLC3, SPTSSA, SPTSSB, SPTY2D1,
SPX, SQLE, SQOR, SQSTM1, SRA1, SRBD1, SRC, SRCAP, SRCIN1, SRD5A1, SRD5A3, SREBF1, SREBF2, SREK1, SREK1IP1, SRF, SRFBP1, SRGAP1, SRGAP2, SRGAP2B, SRGAP2C, SRGAP3, SRGN, SRI, SRM,
SRMS, SRP14, SRP19, SRP54, SRP68, SRP72, SRP9, SRPK1, SRPK2, SRPK3, SRPRA, SRPRB, SRPX, SRPX2, SRR, SRRD, SRRM1, SRRM2, SRRM3, SRRM5, SRRT, SRSF1, SRSF10, SRSF11, SRSF2,
SRSF3, SRSF4, SRSF5, SRSF6, SRSF7, SRSF9, SRXN1, SS18, SS18L1, SS18L2, SSB, SSBP1, SSBP2, SSBP3, SSBP4, SSC4D, SSC5D, SSH1, SSH2, SSMEM1, SSNA1, SSPN, SSR1, SSR2, SSR3,
SSR4, SSTR2, SSTR3, SSTR4, SSTR5, SSU72, SSUH2, SSX1, SSX2IP, SSX3, SSX5, SSX7, ST13, ST14, ST18, ST20, ST3GAL1, ST3GAL2, ST3GAL3, ST3GAL4, ST3GAL5, ST3GAL6, ST6GAL1, ST6GAL2, ST6GALNAC1,
ST6GALNAC2, ST6GALNAC4, ST6GALNAC6, ST7, ST7L, ST8SIA5, ST8SIA6, STAB1, STAC, STAC3, STAG1, STAG2, STAG3, STAM, STAM2, STAMBP, STAP1, STAP2, STAR, STARD10, STARD13, STARD3, STARD3NL, STARD4, STARD5,
STARD6, STARD7, STARD8, STARD9, STAT1, STAT2, STAT3, STAT4, STAT5A, STAT5B, STAT6, STATH, STAU1, STAU2, STBD1, STC1, STC2, STEAP1, STEAP1B, STEAP2, STEAP3, STEAP4, STEEP1, STIL, STIM1,
STIM2, STIMATE, STIMATE-MUSTN1, STING1, STIP1, STK10, STK11, STK11IP, STK16, STK17A, STK17B, STK24, STK25, STK3, STK31, STK32B, STK32C, STK33, STK35, STK36, STK38, STK38L, STK4, STK40, STKLD1,
STMN1, STMN2, STMN3, STMN4, STMP1, STN1, STOM, STOML1, STOML2, STOML3, STON1, STON2, STOX1, STOX2, STPG1, STPG2, STPG4, STRA6, STRA8, STRADA, STRADB, STRAP, STRBP, STRC, STRIP1,
STRIP2, STRN, STRN3, STRN4, STT3A, STT3B, STUB1, STUM, STX10, STX11, STX12, STX16, STX16-NPEPL1, STX17, STX18, STX1A, STX1B, STX2, STX3, STX4, STX5, STX6, STX7, STX8, STXBP1,
STXBP2, STXBP3, STXBP4, STXBP5, STXBP6, STYK1, STYX, STYXL1, SUB1, SUCLA2, SUCLG1, SUCLG2, SUCNR1, SUCO, SUDS3, SUFU, SUGCT, SUGP1, SUGP2, SUGT1, SULF1, SULF2, SULT1B1, SULT1E1, SULT2A1,
SULT2B1, SULT6B1, SUMF1, SUMF2, SUMO1, SUMO2, SUMO3, SUN1, SUN2, SUN3, SUOX, SUPT16H, SUPT20H, SUPT3H, SUPT4H1, SUPT5H, SUPT6H, SUPT7L, SUPV3L1, SURF1, SURF2, SURF4, SURF6, SUSD1, SUSD3,
SUSD4, SUSD6, SUV39H1, SUV39H2, SUZ12, SV2A, SV2B, SV2C, SVEP1, SVIL, SVIP, SVOP, SWAP70, SWI5, SWSAP1, SWT1, SYAP1, SYBU, SYCE2, SYCE3, SYCN, SYCP2, SYCP2L, SYDE2, SYF2,
SYK, SYMPK, SYN1, SYN2, SYN3, SYNC, SYNCRIP, SYNE1, SYNE2, SYNE3, SYNGAP1, SYNGR1, SYNGR2, SYNGR3, SYNGR4, SYNJ1, SYNJ2, SYNJ2BP, SYNJ2BP-COX16, SYNM, SYNPO, SYNPO2, SYNPO2L, SYNPR, SYNRG,
SYP, SYPL1, SYS1, SYS1-DBNDD2, SYSRN, SYT1, SYT11, SYT12, SYT13, SYT14, SYT15, SYT16, SYT17, SYT3, SYT4, SYT5, SYT6, SYT7, SYT8, SYT9, SYTL1, SYTL2, SYTL3, SYTL4, SYTL5,
SYVN1, SZRD1, SZT2, TAB1, TAB2, TAB3, TAC1, TAC3, TAC4, TACC1, TACC2, TACC3, TACO1, TACR2, TADA1, TADA2B, TADA3, TAF1, TAF10, TAF11, TAF12, TAF13, TAF15, TAF1A, TAF1B,
TAF1C, TAF1D, TAF2, TAF3, TAF4, TAF4B, TAF5, TAF5L, TAF6, TAF6L, TAF7, TAF8, TAF9, TAFA2, TAFA3, TAFA5, TAFAZZIN, TAGAP, TAGLN, TAGLN2, TAL1, TAL2, TALDO1, TAMALIN, TAMM41,
TANC1, TANC2, TANGO2, TANGO6, TANK, TAOK1, TAOK2, TAOK3, TAP1, TAP2, TAPBP, TAPBPL, TAPT1, TARBP1, TARBP2, TARDBP, TARS1, TARS2, TARS3, TAS1R1, TAS1R2, TAS1R3, TAS2R1, TAS2R14, TAS2R19,
TAS2R5, TASOR, TASOR2, TASP1, TATDN1, TATDN2, TATDN3, TAX1BP1, TAX1BP3, TBATA, TBC1D1, TBC1D10A, TBC1D10B, TBC1D12, TBC1D13, TBC1D14, TBC1D15, TBC1D16, TBC1D17, TBC1D19, TBC1D2, TBC1D20, TBC1D21, TBC1D22A, TBC1D22B,
TBC1D23, TBC1D24, TBC1D25, TBC1D2B, TBC1D31, TBC1D32, TBC1D4, TBC1D5, TBC1D7, TBC1D8, TBC1D9, TBCA, TBCB, TBCC, TBCCD1, TBCD, TBCE, TBCEL, TBCK, TBK1, TBKBP1, TBL1X, TBL1XR1, TBL2, TBL3,
TBP, TBPL1, TBPL2, TBR1, TBX1, TBX15, TBX18, TBX19, TBX2, TBX20, TBX21, TBX3, TBX4, TBX5, TBX6, TBXA2R, TBXAS1, TC2N, TCAF1, TCAIM, TCAP, TCEA1, TCEA2, TCEA3, TCEAL1,
TCEAL8, TCEANC, TCEANC2, TCERG1, TCERG1L, TCF12, TCF15, TCF19, TCF20, TCF21, TCF23, TCF25, TCF3, TCF4, TCF7, TCF7L2, TCFL5, TCIM, TCIRG1, TCL1A, TCN1, TCN2, TCOF1, TCP1, TCP11,
TCP11L1, TCP11L2, TCTA, TCTN1, TCTN2, TCTN3, TDG, TDH, TDO2, TDP1, TDP2, TDRD10, TDRD15, TDRD3, TDRD6, TDRD7, TDRD9, TDRKH, TEAD1, TEAD2, TEAD3, TEAD4, TEC, TECPR1, TECPR2,
TECR, TECTA, TECTB, TEDC1, TEDC2, TEF, TEFM, TEKT3, TEKT4, TEKTIP1, TELO2, TEN1, TENM1, TENM2, TENM3, TENM4, TENT2, TENT4A, TENT4B, TENT5A, TENT5B, TENT5C, TEPSIN, TERB2, TERF1,
TERF2, TERF2IP, TES, TESC, TESK1, TESK2, TESMIN, TESPA1, TET1, TET2, TEX10, TEX101, TEX12, TEX14, TEX15, TEX19, TEX2, TEX22, TEX26, TEX261, TEX264, TEX30, TEX44, TEX46, TEX56P,
TFAM, TFAP2A, TFAP2C, TFAP2D, TFAP2E, TFAP4, TFB1M, TFB2M, TFCP2, TFDP1, TFDP2, TFE3, TFEB, TFEC, TFF1, TFF3, TFG, TFIP11, TFPI, TFPI2, TFPT, TFR2, TFRC, TG, TGDS,
TGFA, TGFB1, TGFB1I1, TGFB2, TGFB3, TGFBI, TGFBR1, TGFBR2, TGFBR3, TGFBRAP1, TGIF1, TGIF2, TGIF2-RAB5IF, TGM1, TGM2, TGM3, TGM4, TGM5, TGOLN2, TGS1, TH, THADA, THAP1, THAP10, THAP11,
THAP12, THAP2, THAP3, THAP4, THAP5, THAP6, THAP7, THAP8, THAP9, THBD, THBS1, THBS2, THBS3, THBS4, THEM4, THEM6, THG1L, THNSL1, THNSL2, THOC1, THOC2, THOC5, THOC6, THOC7, THOP1,
THPO, THRA, THRAP3, THRB, THSD1, THSD4, THSD7A, THSD7B, THSD8, THTPA, THUMPD1, THUMPD2, THUMPD3, THY1, THYN1, TIA1, TIAL1, TIAM1, TIAM2, TICAM1, TICAM2, TICRR, TIE1, TIFAB, TIGAR,
TIGD1, TIGD2, TIGD3, TIGD4, TIGD5, TIGD6, TIGD7, TIGIT, TIMCC, TIMELESS, TIMM10, TIMM10B, TIMM13, TIMM17A, TIMM17B, TIMM21, TIMM22, TIMM23, TIMM23B, TIMM29, TIMM44, TIMM50, TIMM8B, TIMM9, TIMMDC1,
TIMP1, TIMP2, TIMP3, TIMP4, TINAGL1, TINF2, TIPARP, TIPE1, TIPE2, TIPE3, TIPIN, TIPRL, TIRAP, TJAP1, TJP1, TJP2, TJP3, TK1, TK2, TKFC, TKT, TKTL2, TLCD1, TLCD2, TLCD3B,
TLCD4, TLCD4-RWDD3, TLCD5, TLDC2, TLE1, TLE2, TLE3, TLE4, TLE5, TLE6, TLK1, TLK2, TLL1, TLL2, TLN1, TLN2, TLNRD1, TLR1, TLR2, TLR3, TLR4, TLR5, TLR6, TLR8, TLR9,
TLX2, TLX3, TM2D1, TM2D2, TM2D3, TM4SF1, TM4SF18, TM4SF19, TM4SF4, TM4SF5, TM6SF1, TM7SF2, TM7SF3, TM9SF1, TM9SF2, TM9SF3, TM9SF4, TMA16, TMA7, TMBIM1, TMBIM4, TMBIM6, TMC1, TMC3, TMC4,
TMC5, TMC6, TMC7, TMC8, TMCC1, TMCC2, TMCC3, TMCO1, TMCO2, TMCO4, TMCO5A, TMCO6, TMED1, TMED10, TMED2, TMED3, TMED4, TMED5, TMED6, TMED7, TMED8, TMED9, TMEFF1, TMEFF2, TMEM100,
TMEM101, TMEM102, TMEM105, TMEM106A, TMEM106B, TMEM106C, TMEM108, TMEM109, TMEM11, TMEM114, TMEM115, TMEM116, TMEM117, TMEM120A, TMEM120B, TMEM123, TMEM126A, TMEM126B, TMEM127, TMEM128, TMEM129, TMEM130, TMEM131, TMEM132A, TMEM132B,
TMEM132C, TMEM132D, TMEM132E, TMEM134, TMEM135, TMEM138, TMEM139, TMEM140, TMEM141, TMEM143, TMEM144, TMEM145, TMEM147, TMEM14A, TMEM14B, TMEM14C, TMEM150A, TMEM150B, TMEM154, TMEM156, TMEM158, TMEM160, TMEM161A, TMEM161B, TMEM163,
TMEM164, TMEM165, TMEM167A, TMEM167B, TMEM168, TMEM169, TMEM170A, TMEM170B, TMEM171, TMEM174, TMEM175, TMEM176B, TMEM177, TMEM179B, TMEM18, TMEM181, TMEM182, TMEM183A, TMEM184A, TMEM184B, TMEM184C, TMEM185B, TMEM186, TMEM187, TMEM192,
TMEM198, TMEM200A, TMEM200B, TMEM201, TMEM203, TMEM204, TMEM205, TMEM208, TMEM209, TMEM210, TMEM212, TMEM214, TMEM215, TMEM216, TMEM217, TMEM218, TMEM219, TMEM221, TMEM222, TMEM223, TMEM225B, TMEM230, TMEM231, TMEM232, TMEM233,
TMEM234, TMEM235, TMEM237, TMEM238, TMEM239, TMEM242, TMEM243, TMEM244, TMEM245, TMEM248, TMEM25, TMEM250, TMEM253, TMEM254, TMEM255A, TMEM255B, TMEM256, TMEM256-PLSCR3, TMEM258, TMEM259, TMEM26, TMEM260, TMEM263, TMEM266, TMEM267,
TMEM268, TMEM270, TMEM271, TMEM273, TMEM33, TMEM35A, TMEM38A, TMEM38B, TMEM39A, TMEM39B, TMEM40, TMEM41A, TMEM41B, TMEM42, TMEM43, TMEM44, TMEM45A, TMEM45B, TMEM50A, TMEM50B, TMEM51, TMEM52, TMEM52B, TMEM53, TMEM59,
TMEM59L, TMEM60, TMEM61, TMEM62, TMEM63A, TMEM63B, TMEM64, TMEM65, TMEM67, TMEM68, TMEM69, TMEM70, TMEM71, TMEM72, TMEM74B, TMEM78, TMEM79, TMEM80, TMEM82, TMEM86A, TMEM86B, TMEM87A, TMEM87B, TMEM8B, TMEM9,
TMEM91, TMEM92, TMEM94, TMEM95, TMEM97, TMEM98, TMEM9B, TMF1, TMIE, TMIGD3, TMOD1, TMOD2, TMOD3, TMOD4, TMPO, TMPPE, TMPRSS11D, TMPRSS11F, TMPRSS12, TMPRSS13, TMPRSS15, TMPRSS3, TMPRSS4, TMPRSS5, TMPRSS6,
TMPRSS9, TMSB10, TMSB15A, TMSB15B, TMSB4X, TMT1A, TMT1B, TMTC1, TMTC2, TMTC3, TMTC4, TMUB1, TMUB2, TMX1, TMX2, TMX3, TMX4, TNC, TNF, TNFAIP1, TNFAIP2, TNFAIP3, TNFAIP6, TNFAIP8, TNFRSF10A,
TNFRSF10B, TNFRSF10C, TNFRSF10D, TNFRSF11A, TNFRSF12A, TNFRSF14, TNFRSF17, TNFRSF18, TNFRSF19, TNFRSF1A, TNFRSF1B, TNFRSF21, TNFRSF4, TNFRSF6B, TNFRSF8, TNFRSF9, TNFSF10, TNFSF11, TNFSF12, TNFSF13, TNFSF13B, TNFSF14, TNFSF15, TNFSF18, TNFSF9,
TNIK, TNIP1, TNIP2, TNIP3, TNK2, TNKS, TNKS2, TNNC2, TNNI3, TNNI3K, TNNT1, TNP1, TNPO1, TNPO2, TNPO3, TNRC18, TNRC6A, TNRC6B, TNRC6C, TNS1, TNS2, TNS3, TNS4, TNXB, TOB1,
TOB2, TOE1, TOGARAM1, TOGARAM2, TOLLIP, TOM1, TOM1L1, TOM1L2, TOMM20, TOMM20L, TOMM22, TOMM34, TOMM40, TOMM40L, TOMM5, TOMM6, TOMM7, TOMM70, TONSL, TOP1, TOP1MT, TOP2A, TOP2B, TOP3A, TOP3B,
TOP6BL, TOPAZ1, TOPBP1, TOR1A, TOR1AIP1, TOR1AIP2, TOR1B, TOR2A, TOR3A, TOR4A, TOX, TOX2, TOX3, TOX4, TP53, TP53BP1, TP53BP2, TP53I11, TP53INP1, TP53INP2, TP53RK, TP53TG5, TP63, TP73, TPBG,
TPCN1, TPCN2, TPD52, TPD52L1, TPD52L2, TPGS1, TPGS2, TPH2, TPI1, TPK1, TPM1, TPM2, TPM3, TPM4, TPMT, TPP1, TPP2, TPR, TPRA1, TPRG1, TPRG1L, TPRKB, TPRN, TPSAB1, TPSB2,
TPST1, TPST2, TPT1, TPX2, TRA2A, TRA2B, TRABD, TRABD2A, TRABD2B, TRAC, TRADD, TRAF1, TRAF2, TRAF3, TRAF3IP2, TRAF3IP3, TRAF4, TRAF5, TRAF6, TRAF7, TRAFD1, TRAIP, TRAJ1, TRAJ17, TRAJ18,
TRAJ19, TRAJ2, TRAJ22, TRAJ23, TRAJ24, TRAJ3, TRAJ34, TRAJ35, TRAJ59, TRAJ6, TRAJ61, TRAJ7, TRAK1, TRAK2, TRAM1, TRAM2, TRANK1, TRAP1, TRAPPC1, TRAPPC10, TRAPPC11, TRAPPC12, TRAPPC13, TRAPPC14, TRAPPC2,
TRAPPC2B, TRAPPC2L, TRAPPC3, TRAPPC3L, TRAPPC4, TRAPPC5, TRAPPC6A, TRAPPC6B, TRAPPC8, TRAPPC9, TRAV10, TRAV12-2, TRAV13-1, TRAV13-2, TRAV14DV4, TRAV17, TRAV26-1, TRAV39, TRAV40, TRAV8-2, TRAV9-2, TRBJ2-2, TRBJ2-2P, TRBJ2-3, TRBJ2-4,
TRBJ2-5, TRBJ2-6, TRBJ2-7, TRBV12-4, TRBV13, TRBV14, TRBV18, TRBV20OR9-2, TRBV27, TRBV30, TRBV5-6, TRBV6-1, TRBV7-3, TRDMT1, TRDN, TRDV3, TREH, TREM1, TREML2, TRERF1, TREX1, TREX2, TRGJ1, TRGJP, TRGV1,
TRGV10, TRGV11, TRGV9, TRH, TRHDE, TRHR, TRIAP1, TRIB1, TRIB2, TRIB3, TRIM11, TRIM15, TRIM16, TRIM16L, TRIM17, TRIM2, TRIM21, TRIM23, TRIM24, TRIM25, TRIM26, TRIM27, TRIM28, TRIM29, TRIM31,
TRIM32, TRIM33, TRIM34, TRIM35, TRIM36, TRIM37, TRIM38, TRIM39, TRIM4, TRIM40, TRIM41, TRIM44, TRIM45, TRIM46, TRIM47, TRIM48, TRIM5, TRIM52, TRIM54, TRIM55, TRIM56, TRIM58, TRIM59, TRIM6, TRIM6-TRIM34,
TRIM62, TRIM63, TRIM65, TRIM66, TRIM67, TRIM68, TRIM69, TRIM7, TRIM71, TRIM8, TRIM9, TRIML2, TRIO, TRIOBP, TRIP10, TRIP11, TRIP12, TRIP4, TRIP6, TRIQK, TRIT1, TRMO, TRMT1, TRMT10A, TRMT10B,
TRMT10C, TRMT11, TRMT112, TRMT13, TRMT1L, TRMT2A, TRMT2B, TRMT44, TRMT5, TRMT6, TRMT61A, TRMT61B, TRMT9B, TRMU, TRNAU1AP, TRNP1, TRNT1, TROAP, TRPA1, TRPC1, TRPC3, TRPC4, TRPC4AP, TRPC5, TRPM1,
TRPM2, TRPM3, TRPM4, TRPM7, TRPM8, TRPS1, TRPT1, TRPV2, TRPV3, TRPV6, TRUB1, TRUB2, TSACC, TSBP1, TSC1, TSC2, TSC22D1, TSC22D2, TSC22D3, TSC22D4, TSEN15, TSEN2, TSEN34, TSEN54, TSFM,
TSG101, TSGA10, TSGA10IP, TSGA13, TSHB, TSHR, TSHZ1, TSHZ2, TSHZ3, TSKS, TSKU, TSLIG1, TSLIG2, TSLIG3A, TSLIG3B, TSLIG3C, TSLP, TSN, TSNARE1, TSNAX, TSNAX-DISC1, TSNAXIP1, TSPAN1, TSPAN10, TSPAN11,
TSPAN12, TSPAN13, TSPAN14, TSPAN15, TSPAN17, TSPAN18, TSPAN19, TSPAN2, TSPAN3, TSPAN31, TSPAN33, TSPAN4, TSPAN5, TSPAN7, TSPAN8, TSPAN9, TSPEAR, TSPO2, TSPOAP1, TSPYL1, TSPYL2, TSPYL4, TSPYL5, TSPYL6, TSR1,
TSR2, TSR3, TSSC4, TSSK1B, TSSK6, TSTD1, TSTD2, TTBK1, TTBK2, TTC1, TTC12, TTC13, TTC14, TTC16, TTC17, TTC19, TTC21B, TTC22, TTC23, TTC24, TTC27, TTC28, TTC3, TTC31, TTC32,
TTC33, TTC34, TTC38, TTC39A, TTC39B, TTC39C, TTC4, TTC5, TTC6, TTC7A, TTC7B, TTC8, TTC9, TTC9B, TTC9C, TTF1, TTF2, TTI1, TTI2, TTK, TTL, TTLL1, TTLL11, TTLL12, TTLL13,
TTLL2, TTLL3, TTLL4, TTLL5, TTLL6, TTLL7, TTLL9, TTN, TTPAL, TTYH1, TTYH2, TTYH3, TUB, TUBA1A, TUBA1B, TUBA1C, TUBA3C, TUBA4A, TUBA4B, TUBAL3, TUBB, TUBB1, TUBB2A, TUBB2B, TUBB3,
TUBB4B, TUBB6, TUBB8, TUBD1, TUBE1, TUBG1, TUBG2, TUBGCP2, TUBGCP3, TUBGCP4, TUBGCP5, TUBGCP6, TUFM, TUFT1, TULP2, TULP3, TULP4, TUSC1, TUSC2, TUSC3, TUT1, TUT4, TUT7, TVP23A, TVP23B,
TVP23C, TWF2, TWIST2, TWSG1, TXK, TXLNA, TXLNB, TXLNG, TXN, TXN2, TXNDC11, TXNDC12, TXNDC15, TXNDC16, TXNDC17, TXNDC2, TXNDC5, TXNDC9, TXNIP, TXNL1, TXNL4A, TXNL4B, TXNRD1, TXNRD2, TYK2,
TYMP, TYRP1, TYSND1, TYW1, TYW1B, TYW2, TYW3, TYW5, TZMP1, U2AF1L4, U2AF2, U2SURP, UACA, UAP1, UAP1L1, UBA1, UBA2, UBA3, UBA5, UBA52, UBA6, UBAC1, UBAC2, UBALD1, UBALD2,
UBAP1, UBAP1L, UBAP2, UBAP2L, UBASH3A, UBASH3B, UBB, UBC, UBE2B, UBE2C, UBE2D2, UBE2D3, UBE2D4, UBE2E1, UBE2E3, UBE2F, UBE2F-SCLY, UBE2G1, UBE2G2, UBE2H, UBE2I, UBE2J1, UBE2J2, UBE2K, UBE2L3,
UBE2L5, UBE2L6, UBE2M, UBE2N, UBE2O, UBE2Q1, UBE2Q2, UBE2QL1, UBE2R2, UBE2S, UBE2T, UBE2U, UBE2V1, UBE2V2, UBE2W, UBE2Z, UBE3A, UBE3B, UBE3C, UBE3D, UBE4A, UBE4B, UBFD1, UBIAD1, UBL3,
UBL4A, UBL5, UBL7, UBLCP1, UBN1, UBN2, UBP1, UBQLN1, UBQLN2, UBQLN4, UBR1, UBR2, UBR3, UBR4, UBR5, UBR7, UBTD1, UBTD2, UBTF, UBXN1, UBXN10, UBXN11, UBXN2A, UBXN2B, UBXN4,
UBXN6, UBXN7, UBXN8, UCHL3, UCHL5, UCK1, UCK2, UCKL1, UCN2, UCN3, UCP2, UFC1, UFD1, UFL1, UFM1, UFSP1, UFSP2, UGCG, UGDH, UGGT1, UGGT2, UGP2, UGT1A6, UGT1A7, UGT2B10,
UGT2B11, UGT2B15, UGT2B4, UGT2B7, UGT8, UHMK1, UHRF1, UHRF2, UIMC1, ULBP1, ULBP2, ULBP3, ULK2, ULK3, ULK4, UMAD1, UMODL1, UMPS, UNC119, UNC13A, UNC13B, UNC13D, UNC45A, UNC45B, UNC50,
UNC5A, UNC5B, UNC5C, UNC5CL, UNC5D, UNC79, UNC80, UNC93A, UNC93B1, UNG, UNK, UNKL, UPB1, UPF1, UPF2, UPF3A, UPF3B, UPK1A, UPK2, UPK3A, UPK3B, UPP1, UPP2, UPRT, UQCC1,
UQCC2, UQCC3, UQCC4, UQCC5, UQCC6, UQCR10, UQCR11, UQCRB, UQCRC2, UQCRH, UQCRQ, URB1, URB2, URGCP, URI1, URM1, UROD, UROS, USB1, USE1, USF1, USF2, USF3, USH1C, USH1G,
USHBP1, USO1, USP1, USP10, USP11, USP12, USP13, USP14, USP15, USP16, USP18, USP19, USP2, USP20, USP21, USP22, USP24, USP25, USP27X, USP28, USP3, USP30, USP31, USP32, USP33,
USP34, USP35, USP36, USP37, USP38, USP39, USP4, USP40, USP41P, USP42, USP43, USP44, USP45, USP46, USP47, USP48, USP49, USP5, USP51, USP53, USP54, USP6NL, USP7, USP8, USP9X,
USPL1, UST, UTP11, UTP14A, UTP14C, UTP15, UTP18, UTP20, UTP23, UTP25, UTP3, UTP4, UTP6, UTRN, UTS2, UTS2B, UVRAG, UVSSA, UXS1, UXT, VAC14, VAMP1, VAMP2, VAMP3, VAMP4,
VAMP5, VAMP7, VAMP8, VANGL1, VANGL2, VAPA, VAPB, VARS1, VARS2, VASH1, VASH2, VASN, VASP, VAT1, VAT1L, VAV1, VAV2, VAV3, VAX2, VBP1, VCAM1, VCAN, VCF1, VCL, VCP,
VCPIP1, VCPKMT, VCX, VDAC1, VDAC2, VDR, VEGFA, VEGFC, VEGFD, VEPH1, VEZF1, VEZT, VGF, VGLL3, VGLL4, VIL1, VILL, VIM, VIP, VIPAS39, VIPR1, VIPR2, VIRMA, VIT, VKORC1,
VKORC1L1, VLDLR, VMA12, VMA22, VMAC, VMO1, VMP1, VNN1, VNN2, VNN3P, VOPP1, VPS11, VPS13A, VPS13B, VPS13C, VPS13D, VPS16, VPS18, VPS25, VPS26A, VPS26B, VPS26C, VPS28, VPS29, VPS33A,
VPS33B, VPS35, VPS35L, VPS36, VPS37A, VPS37B, VPS37C, VPS37D, VPS39, VPS41, VPS45, VPS4B, VPS50, VPS51, VPS52, VPS53, VPS54, VPS72, VPS8, VPS9D1, VRK1, VRK2, VRK3, VRTN, VSIG1,
VSIG10, VSIG10L, VSIG8, VSIR, VSNL1, VSTM1, VSTM2L, VSTM4, VSTM5, VSX1, VSX2, VTA1, VTCN1, VTI1A, VWA1, VWA3A, VWA3B, VWA5A, VWA5B1, VWA5B2, VWA7, VWA8, VWC2L, VWCE, VWF,
VXN, WAC, WAPL, WARS1, WARS2, WAS, WASF1, WASF2, WASF3, WASHC2A, WASHC2C, WASHC3, WASHC4, WASHC5, WASL, WBP1, WBP11, WBP1L, WBP2, WBP4, WDCP, WDFY1, WDFY2, WDFY3, WDFY4,
WDHD1, WDPCP, WDR1, WDR11, WDR12, WDR13, WDR17, WDR18, WDR19, WDR20, WDR24, WDR25, WDR26, WDR27, WDR3, WDR31, WDR33, WDR35, WDR36, WDR37, WDR4, WDR41, WDR43, WDR44, WDR45,
WDR45B, WDR46, WDR47, WDR48, WDR53, WDR54, WDR55, WDR59, WDR5B, WDR6, WDR62, WDR64, WDR7, WDR70, WDR74, WDR75, WDR76, WDR77, WDR81, WDR82, WDR83, WDR83OS, WDR86, WDR87, WDR88,
WDR89, WDR90, WDR91, WDR97, WDSUB1, WDTC1, WEE1, WFDC1, WFDC10A, WFDC2, WFDC3, WFIKKN1, WFS1, WHAMM, WHR1, WHRN, WIF1, WIPF1, WIPF2, WIPF3, WIPI1, WIPI2, WIZ, WNK1, WNK2,
WNK4, WNT1, WNT10A, WNT10B, WNT11, WNT16, WNT2, WNT2B, WNT3, WNT4, WNT5A, WNT5B, WNT6, WNT7A, WNT7B, WNT8B, WNT9A, WRAP53, WRAP73, WRN, WRNIP1, WSB1, WSB2, WSCD1, WSCD2,
WT1, WTAP, WTIP, WWC1, WWC2, WWC3, WWOX, WWP1, WWP2, WWTR1, XAB2, XAGE2, XBP1, XCL1, XCL2, XDH, XG, XIAP, XIRP1, XIRP2, XKR3, XKR6, XKR8, XKR9, XPA,
XPC, XPNPEP1, XPNPEP2, XPNPEP3, XPO1, XPO4, XPO5, XPO6, XPO7, XPOT, XPR1, XRCC1, XRCC2, XRCC3, XRCC4, XRCC5, XRCC6, XRN1, XRN2, XRRA1, XTBD1, XXYLT1, XYLB, XYLT1, YAE1,
YAF2, YAP1, YARS1, YARS2, YBEY, YBX1, YBX2, YBX3, YDJC, YEATS4, YES1, YIF1A, YIF1B, YIPF1, YIPF2, YIPF3, YIPF4, YIPF5, YIPF6, YIPF7, YJU2, YJU2B, YKT6, YLPM1, YME1L1,
YOD1, YPEL1, YPEL2, YPEL3, YPEL4, YPEL5, YRDC, YTHDC1, YTHDC2, YTHDF1, YTHDF2, YTHDF3, YWHAB, YWHAE, YWHAG, YWHAH, YWHAQ, YWHAZ, YY1, YY1AP1, ZAP70, ZAR1L, ZBBX, ZBED11, ZBED2,
ZBED3, ZBED4, ZBED5, ZBED6, ZBED8, ZBED8L, ZBP1, ZBTB1, ZBTB10, ZBTB11, ZBTB12, ZBTB14, ZBTB16, ZBTB17, ZBTB18, ZBTB2, ZBTB20, ZBTB21, ZBTB22, ZBTB24, ZBTB25, ZBTB26, ZBTB3, ZBTB32, ZBTB34,
ZBTB35, ZBTB37, ZBTB38, ZBTB39, ZBTB4, ZBTB40, ZBTB41, ZBTB43, ZBTB44, ZBTB45, ZBTB46, ZBTB47, ZBTB48, ZBTB49, ZBTB5, ZBTB6, ZBTB7A, ZBTB7B, ZBTB7C, ZBTB8B, ZBTB9, ZC2HC1A, ZC2HC1C, ZC3H10, ZC3H11A,
ZC3H12A, ZC3H12B, ZC3H12C, ZC3H12D, ZC3H13, ZC3H14, ZC3H15, ZC3H18, ZC3H3, ZC3H4, ZC3H6, ZC3H7A, ZC3H7B, ZC3H8, ZC3HAV1, ZC3HAV1L, ZC3HC1, ZC4H2, ZCCHC12, ZCCHC14, ZCCHC17, ZCCHC2, ZCCHC24, ZCCHC4, ZCCHC7,
ZCCHC8, ZCCHC9, ZCRB1, ZCWPW1, ZCWPW2, ZDHHC1, ZDHHC11, ZDHHC11B, ZDHHC12, ZDHHC13, ZDHHC14, ZDHHC16, ZDHHC17, ZDHHC18, ZDHHC19, ZDHHC20, ZDHHC21, ZDHHC22, ZDHHC24, ZDHHC3, ZDHHC4, ZDHHC5, ZDHHC6, ZDHHC7, ZDHHC8,
ZDHHC9, ZEB1, ZEB2, ZER1, ZFAND1, ZFAND2A, ZFAND2B, ZFAND3, ZFAND4, ZFAND5, ZFAND6, ZFAT, ZFC3H1, ZFHX2, ZFHX4, ZFP1, ZFP14, ZFP28, ZFP30, ZFP36, ZFP36L1, ZFP36L2, ZFP37, ZFP41, ZFP42,
ZFP57, ZFP62, ZFP64, ZFP69, ZFP69B, ZFP90, ZFP91, ZFP91-CNTF, ZFPL1, ZFPM1, ZFPM2, ZFR, ZFR2, ZFTA, ZFTRAF1, ZFX, ZFYVE1, ZFYVE16, ZFYVE19, ZFYVE21, ZFYVE26, ZFYVE27, ZFYVE28, ZFYVE9, ZG16,
ZGLP1, ZGPAT, ZGRF1, ZHX1, ZHX1-C8orf76, ZHX2, ZHX3, ZIM2, ZKSCAN1, ZKSCAN2, ZKSCAN3, ZKSCAN5, ZKSCAN7, ZKSCAN8, ZMAT1, ZMAT2, ZMAT3, ZMAT4, ZMAT5, ZMIZ1, ZMIZ2, ZMPSTE24, ZMYM2, ZMYM3, ZMYM4,
ZMYM5, ZMYM6, ZMYND10, ZMYND11, ZMYND19, ZMYND8, ZNF10, ZNF100, ZNF101, ZNF106, ZNF107, ZNF117, ZNF12, ZNF121, ZNF133, ZNF136, ZNF138, ZNF14, ZNF140, ZNF141, ZNF142, ZNF143, ZNF146, ZNF148, ZNF155,
ZNF157, ZNF16, ZNF160, ZNF165, ZNF169, ZNF17, ZNF174, ZNF175, ZNF177, ZNF18, ZNF180, ZNF181, ZNF182, ZNF184, ZNF189, ZNF19, ZNF195, ZNF197, ZNF2, ZNF20, ZNF200, ZNF202, ZNF205, ZNF207, ZNF211,
ZNF212, ZNF213, ZNF214, ZNF215, ZNF217, ZNF219, ZNF221, ZNF222, ZNF223, ZNF225, ZNF226, ZNF227, ZNF229, ZNF23, ZNF230, ZNF232, ZNF233, ZNF234, ZNF235, ZNF236, ZNF239, ZNF24, ZNF248, ZNF25, ZNF250,
ZNF251, ZNF253, ZNF254, ZNF256, ZNF257, ZNF26, ZNF260, ZNF263, ZNF264, ZNF266, ZNF267, ZNF268, ZNF273, ZNF274, ZNF275, ZNF276, ZNF277, ZNF28, ZNF280A, ZNF280B, ZNF280C, ZNF280D, ZNF281, ZNF282, ZNF283,
ZNF284, ZNF285, ZNF286A, ZNF287, ZNF292, ZNF296, ZNF3, ZNF300, ZNF302, ZNF304, ZNF311, ZNF318, ZNF319, ZNF32, ZNF320, ZNF322, ZNF324, ZNF324B, ZNF326, ZNF329, ZNF331, ZNF333, ZNF334, ZNF335, ZNF337,
ZNF33A, ZNF33B, ZNF34, ZNF343, ZNF345, ZNF346, ZNF347, ZNF350, ZNF354A, ZNF354B, ZNF358, ZNF362, ZNF365, ZNF366, ZNF367, ZNF37A, ZNF382, ZNF383, ZNF384, ZNF385A, ZNF385B, ZNF391, ZNF394, ZNF395, ZNF396,
ZNF397, ZNF398, ZNF404, ZNF407, ZNF408, ZNF410, ZNF414, ZNF416, ZNF417, ZNF418, ZNF419, ZNF423, ZNF425, ZNF426, ZNF428, ZNF429, ZNF43, ZNF430, ZNF431, ZNF432, ZNF433, ZNF436, ZNF438, ZNF439, ZNF44,
ZNF440, ZNF441, ZNF442, ZNF443, ZNF444, ZNF445, ZNF446, ZNF449, ZNF45, ZNF451, ZNF460, ZNF461, ZNF468, ZNF469, ZNF471, ZNF473, ZNF474, ZNF48, ZNF483, ZNF484, ZNF485, ZNF486, ZNF487, ZNF490, ZNF491,
ZNF493, ZNF496, ZNF497, ZNF500, ZNF501, ZNF503, ZNF506, ZNF507, ZNF510, ZNF511, ZNF511-PRAP1, ZNF512, ZNF513, ZNF514, ZNF516, ZNF517, ZNF518A, ZNF518B, ZNF519, ZNF521, ZNF524, ZNF525, ZNF526, ZNF527, ZNF528,
ZNF529, ZNF530, ZNF536, ZNF540, ZNF543, ZNF544, ZNF546, ZNF547, ZNF548, ZNF549, ZNF551, ZNF552, ZNF554, ZNF555, ZNF556, ZNF557, ZNF558, ZNF559, ZNF561, ZNF562, ZNF563, ZNF564, ZNF565, ZNF566, ZNF567,
ZNF568, ZNF569, ZNF57, ZNF570, ZNF571, ZNF572, ZNF573, ZNF574, ZNF575, ZNF576, ZNF578, ZNF579, ZNF580, ZNF581, ZNF582, ZNF583, ZNF584, ZNF585B, ZNF586, ZNF587, ZNF587B, ZNF589, ZNF592, ZNF593, ZNF594,
ZNF595, ZNF597, ZNF598, ZNF599, ZNF605, ZNF607, ZNF608, ZNF609, ZNF610, ZNF611, ZNF613, ZNF614, ZNF616, ZNF619, ZNF620, ZNF621, ZNF622, ZNF623, ZNF624, ZNF625, ZNF625-ZNF20, ZNF626, ZNF627, ZNF628, ZNF629,
ZNF630, ZNF638, ZNF639, ZNF644, ZNF646, ZNF648, ZNF649, ZNF652, ZNF653, ZNF654, ZNF655, ZNF66, ZNF664, ZNF665, ZNF667, ZNF668, ZNF669, ZNF670, ZNF670-ZNF695, ZNF672, ZNF674, ZNF675, ZNF678, ZNF680, ZNF681,
ZNF682, ZNF683, ZNF684, ZNF687, ZNF688, ZNF689, ZNF69, ZNF691, ZNF692, ZNF695, ZNF696, ZNF697, ZNF7, ZNF70, ZNF700, ZNF701, ZNF703, ZNF704, ZNF705A, ZNF706, ZNF707, ZNF708, ZNF709, ZNF710, ZNF713,
ZNF714, ZNF716, ZNF717, ZNF718, ZNF721, ZNF724, ZNF726, ZNF727, ZNF728, ZNF729, ZNF730, ZNF732, ZNF736, ZNF737, ZNF738, ZNF74, ZNF740, ZNF746, ZNF747, ZNF749, ZNF75D, ZNF76, ZNF761, ZNF764, ZNF765,
ZNF766, ZNF768, ZNF77, ZNF770, ZNF771, ZNF772, ZNF773, ZNF774, ZNF775, ZNF776, ZNF778, ZNF780A, ZNF780B, ZNF781, ZNF782, ZNF783, ZNF784, ZNF785, ZNF786, ZNF787, ZNF788P, ZNF789, ZNF79, ZNF790, ZNF791,
ZNF792, ZNF793, ZNF799, ZNF8, ZNF80, ZNF800, ZNF804A, ZNF805, ZNF808, ZNF81, ZNF814, ZNF821, ZNF823, ZNF827, ZNF829, ZNF83, ZNF830, ZNF836, ZNF837, ZNF839, ZNF84, ZNF841, ZNF843, ZNF844, ZNF845,
ZNF846, ZNF85, ZNF850, ZNF852, ZNF860, ZNF862, ZNF865, ZNF875, ZNF878, ZNF879, ZNF880, ZNF891, ZNF90, ZNF91, ZNF92, ZNF93, ZNFX1, ZNG1B, ZNHIT1, ZNHIT2, ZNHIT3, ZNHIT6, ZNRD2, ZNRF1, ZNRF2,
ZNRF3, ZNRF4, ZP1, ZP2, ZP3, ZP4, ZPLD1, ZPR1, ZRANB1, ZRANB2, ZRANB3, ZSCAN10, ZSCAN12, ZSCAN18, ZSCAN2, ZSCAN20, ZSCAN21, ZSCAN22, ZSCAN23, ZSCAN25, ZSCAN26, ZSCAN29, ZSCAN30, ZSCAN31, ZSCAN32,
ZSCAN5A, ZSCAN9, ZSWIM1, ZSWIM2, ZSWIM3, ZSWIM4, ZSWIM5, ZSWIM6, ZSWIM7, ZSWIM8, ZSWIM9, ZW10, ZWILCH, ZWINT, ZXDA, ZXDB, ZXDC, ZYG11A, ZYG11B, ZYX, ZZEF1, ZZZ3

Transcription factor: FOS (Fos proto-oncogene, AP-1 transcription factor subunit)
